Organism: Canis lupus familiaris
Source: Gene Ontology annotations
Aspect: biological process
Evidence codes: IBA biological aspect of ancestor; IEA electronic annotation

Genes annotated directly (4):
- CKAP5 (cytoskeleton associated protein 5): involved in, IEA; IBA
- CAMSAP3 (calmodulin regulated spectrin associated protein family member 3): involved in, IEA
- LMNA (lamin A/C): involved in, IEA
- KIF2C (kinesin family member 2C): involved in, IEA

GO term: establishment or maintenance of microtubule cytoskeleton polarity
Any cellular process that results in the specification, formation or maintenance of polarized microtubule-based cytoskeletal structures.
Identifier: GO:0030951
Parent terms: is a microtubule cytoskeleton organization; is a establishment or maintenance of cytoskeleton polarity
